Organism: Drosophila melanogaster
Source: FlyEnrichr library GO Biological Process 2018
Set type: genes annotated to a Gene Ontology biological process

Genes (87):
B52, Brr2, bru1, bru2, bru3, Caper, CG10418, CG10445, CG11360, CG11454, CG14230, CG14641, CG2926, CG3335, CG34334, CG4119, CG4896, CG6999, CG7879, Cpsf6, crn, Dbp45A, dl, Doa, dom,
eIF4A, fand, fl(2)d, hay, Hel25E, hfp, HnRNP-K, how, Hrb87F, Hrb98DE, lark, LSm-4, Lsm11, maca, mbl, Mettl14, Mettl3, mub, nito, obe, pea, pps, Prp16, Prp19, Prp39,
Prp5, Prp6, ps, Psi, qkr58E-3, Rbfox1, Rbp1, Rbp1-like, Rm62, Rnp4F, RnpS1, Rox8, Rrp5, Rsf1, Saf-B, salm, SC35, SF2, Sf3a1, snf, snRNP-U1-70K, snRNP-U1-C, Spf30, Spf45, sqd,
Srp54, Srrm1, Sxl, tra2, trv, tst, tsu, U2af38, U2af50, vir, x16, Ythdc1

Set: regulation of alternative mRNA splicing, via spliceosome (GO:0000381)
